Transcription factor: ZBTB6 (zinc finger and BTB domain containing 6)
Species: Homo sapiens
Database: TransmiR v3, ChIP-seq

Level 1: binding at a predicted promoter (34):
hsa-mir-3177, hsa-mir-4467, hsa-mir-6739, hsa-mir-628, hsa-mir-1288, hsa-mir-10b, hsa-mir-7109, hsa-mir-1183, hsa-mir-3157, hsa-mir-1302-3, hsa-mir-708, hsa-mir-4487, hsa-mir-9903, hsa-mir-5690, hsa-mir-12121, hsa-mir-8089, hsa-mir-11401, hsa-mir-1199, hsa-mir-7-1, hsa-mir-6782, hsa-mir-5090, hsa-mir-6841, hsa-mir-12114, hsa-mir-4530, hsa-mir-5579,
hsa-mir-5194, hsa-mir-3183, hsa-mir-6132, hsa-mir-1302-10, hsa-mir-4503, hsa-mir-548ax, hsa-mir-12136, hsa-mir-629, hsa-mir-6131

Level 2: binding at a promoter supported by high-throughput data (20):
- hsa-mir-3175
- hsa-mir-30c-2
- hsa-mir-4281
- hsa-mir-3938
- hsa-mir-3140
- hsa-mir-7974
- hsa-mir-4453
- hsa-mir-30a
- hsa-mir-6819
- hsa-mir-6859-3
- hsa-mir-6802
- hsa-mir-6786
- hsa-mir-4721
- hsa-mir-6845
- hsa-mir-6803
- hsa-mir-4753
- hsa-mir-3161
- hsa-mir-1236
- hsa-mir-4666a
- hsa-mir-6804
